# L-(cis)-diltiazem

Organism: Homo sapiens
Source: Probes & Drugs

Targets (8):
- TSHR (thyroid stimulating hormone receptor): biochemical pActivity 6.9
- CNGA1 (cyclic nucleotide gated channel subunit alpha 1): antagonist; biochemical pActivity 4.0
- CNGA3 (cyclic nucleotide gated channel subunit alpha 3): blocker
- CNGB3 (cyclic nucleotide gated channel subunit beta 3): antagonist; biochemical pActivity 5.5
- CNGA2 (cyclic nucleotide gated channel subunit alpha 2): antagonist
- CYP3A4 (cytochrome P450 family 3 subfamily A member 4): biochemical pActivity 5.3
- CACNA1F (calcium voltage-gated channel subunit alpha1 F): blocker; biochemical pActivity 4.1
- CHRM1 (cholinergic receptor muscarinic 1): biochemical pActivity 5.1
